Organism: Mus musculus
Source: DIANA-TarBase v9

Targets supported by HITS-CLIP (309):
Plagl2, Ipo13, Copg1, Psmd11, Ubr3, Zbtb18, Tmem147, Zfp608, Lnpk, Fam168a, Gnl3, Mbnl2, Akap6, Elovl5, Klf5, Fst, Supt16, Gapvd1, Sp1, Spen, Nrip1, Clcn3, Frs2, Cxxc5, 4921524J17Rik,
Rragc, Marchf7, Tial1, Fam13c, Sec24b, Rhot1, Tars1, Mfap3l, Uba5, Pnpla6, Ahcyl2, Pdia4, Med14, Ctsb, Ogt, Msi2, Rnf145, Kpnb1, Uso1, Prag1, Il6st, Thoc1, Nipbl, Jarid2, Dbn1,
Socs5, Flnc, Dicer1, Kdelr2, Lamb1, Fndc3a, Pprc1, Ap4e1, Bcap31, Cdc42bpa, Xpo6, Max, Lmna, Cdc14b, Ltbp1, Vim, Ipo7, Nbeal1, Atl2, Dio2, Atp2b4, Smg6, Brd7, Gbf1, Tmem47,
Gyg1, Hoxa7, Usp15, Eva1a, Pkd1, Bag2, Tram1, Atp6v1e1, Ddr2, Eif2s2, Ryr1, Spryd3, Dtna, Fndc3b, Ywhae, Idh1, Ogfr, Mef2c, Mfn2, Arl2bp, Fos, Jsrp1, Ctr9, Ccn4, Tut4,
Tmem63a, Pbrm1, Hcfc2, Glce, Zbtb20, Dst, Fzd7, Cacna2d1, Mex3c, Actn3, Ank, Trp53inp2, Ube2d3, Tmem128, Palld, Gatad2b, Aqp5, Srsf10, Rb1cc1, Zfp827, Kmt2c, Tent4a, Anp32b, Ddx17, Col5a1,
Dennd5b, Inhba, Rtn3, Tpbg, Foxo1, Tbc1d15, Creb1, Usp33, Cacul1, Prrc2c, Myof, Klf9, Ubac2, Zfp512b, Flnb, Setd2, Klf6, Apaf1, Cln6, Brinp3, Arid1a, Stim2, Agps, Glcci1, Rlf,
Nrdc, Lrrc40, Actn4, Brd1, Wdr7, Rps6ka5, Tjp1, Selenoi, Trim33, Fads3, Dnajc3, Dnajc13, Ahcyl1, Slc25a25, Myo5a, Bltp1, Ankrd52, Vcpip1, Smndc1, Tpm3-rs7, Rab11fip1, Ube2v2, Klhdc3, Cdsn, Ip6k1,
Ctdspl2, Hspg2, Cdc25a, Cpsf6, Eipr1, Trappc8, Cavin2, Dync1h1, Prkag1, Fbln2, Filip1l, Golga5, Vapa, Eps15, Psmd2, Csde1, Golga3, Ppm1a, Maf, Cbl, Ankrd50, Usp8, Dusp7, Arhgap1, Tpd52l2,
Ubp1, Col1a1, Myo1c, Tmem170b, Agpat3, Tcerg1, Rap2c, Kat7, Kif3b, Klf4, Asap1, Ndfip2, Zfand3, Itgb1, Dcbld2, Ifitm10, Snx7, Chd9, Nisch, Add3, Fstl1, Hdgfl2, Gpr137, Zmiz1, Lrrc8a,
Cfap36, Vps54, Fat1, Tbc1d1, Celf1, Morc2a, Flna, Popdc3, Cul2, Utp20, Vcf1, Slmap, Immt, Zfr, Smarcad1, Tlr4, Eef1akmt2, Srgap3, Ube2j1, Dnmt3a, Myh1, Trak2, Sqle, Ube3c, Ubn1,
Mia3, Dip2b, Polr3e, Rnf13, Ddb1, Plxna2, Fbxl9, Ttc17, Mafg, Socs2, Dnajc14, Vbp1, Ptdss1, R3hdm2, Asap2, Arpc2, Syne1, Klhl21, Usp34, Castor2, Atrx, Mdh1, Tbl1xr1, Med13, Wasl,
Fzd2, Chd1, Gabpb2, Angptl2, Rtn4, Atp5f1b, Srsf1, Fam91a1, 2900026A02Rik, Slc35a2, Ccn1, Usp9x, Clasp1, Clic4, Colec12, Ssr3, Snapc3, Eif5, Notch2, Usp38, Usp19, Prune2, Foxn3, Mycbp2, Nap1l4,
Svil, Mapre1, Capza2, Pabpn1, Pgm2, Rnf20, Wbp1l, Gclc, Ppp2r2a

microRNA: mmu-miR-154-5p
